Organism: Mus musculus
Source: Enrichr library ChEA 2022
Set type: target genes near binding peaks of a transcription factor in ChIP experiments
Resource: https://maayanlab.cloud/chea3/

Genes (1583):
Bmp15, Pid1, Ubac1, Cables2, Gorab, Ush1g, Tex261, Fbxo33, Dhx8, Slc25a39, Plat, Dusp1, Adamts17, Elf5, Plxna4, Tll2, Met, Tnfaip8l1, Slc35f3, Mgat5, Rras2, Ube4a, Gatad1, Tnni3, Gucy2f,
Hao2, Mars2, Gnat1, Ndufs7, Ctnnd1, Rdh11, Nr3c1, Fignl1, Sox8, Angpt1, Adcyap1, Ing5, Kcnq3, Hip1, Hnrnpa0, Igfals, Igfbp6, Tm4sf5, Ptma, Apold1, Mtmr9, Gnb5, Rpl26, Drc8, Tbc1d10a,
Trib3, Rnf43, Fbln5, Hnrnpa2b1, Rnf217, Fam171a2, Plxnc1, Gas2l1, Foxn2, Pdcd4, Nutf2, Col12a1, Evx2, Lemd1, Dot1l, Klf6, Cldn15, Tsga10, Cryba2, Rufy4, Asphd1, Pear1, Rexo4, Myo9b, Igfbp5,
Nhp2, Aftph, Colec10, Sox9, Zbtb25, Slc6a4, Pcgf1, C1qtnf9, Gnptab, Ccdc126, Opn5, Erh, Glis1, Ccdc73, Rfc4, Nck2, Erbb3, Nol7, Ppp2r2a, Pnkd, Pex7, Wnt3a, Adhfe1, Rasip1, Kcnc1,
Plrg1, Dcaf11, Ddx18, Sox11, Klhdc9, Dock4, Slc9a4, Ddn, Tnrc6c, Klf13, Cblc, Sft2d3, Slc47a2, Epha4, B4galnt1, Rin1, Vamp1, Blvrb, Actr3, Trim8, Tgfb3, Npr3, Dact2, Nod1, Xbp1,
Samd5, Tmem220, Nos2, Mxd3, Ccnd2, Rhob, Fndc5, Pik3ip1, P2rx5, Adora2b, Ypel5, Matn1, Inhba, Zfp36l2, Ankrd10, Grik4, Tbc1d7, Iah1, Ifit2, Cib3, Dennd4a, Wdr5, Ticam1, Sgms1, Sack1d,
Smarcd1, Gdf6, Arhgef16, Rpf2, Nhej1, Pfkfb3, Prlh, Tmem106c, Ncan, Hes7, Vdac2, Sned1, Ston2, Myo1d, Bcl2, Gpaa1, Tanc2, Eri1, Kpna3, Rps26, Pdzrn3, Fbxo30, Ap1m1, Ssbp3, Arf6,
Tcf7l1, Mapkapk5, Cimip2b, Fgf17, Fmo2, Snupn, Pdxdc1, Ahnak, Ift140, Mlst8, Rps6kc1, Stk11, Eif3l, Pkn3, Rab3a, Actr1a, Inpp1, Wnt5a, Rab10, Suds3, Sell, Nkain2, Smad6, Khdrbs2, Id1,
Itga3, Sp3, Itpk1, S1pr1, Fbxl19, Btbd2, Plk2, Ncs1, Wif1, Ddt, Dnajc22, Cradd, Amotl2, Ascl2, Mark4, Ramp3, Lmod1, Acp5, Isg20l2, Cstf2t, Ermp1, Ltbp4, Eef2, Gli1, Lrch1,
Kif26b, Maf, Csgalnact1, Cd7, Wnt7b, Rgs6, Meis1, Barhl2, Tcea2, Zswim7, Wdfy2, Bcar1, Igfbp4, Mybpc2, Neil2, Tnfrsf21, Arhgap22, Ube2ql1, Dtnbp1, Limd2, Atad5, Tprn, Uqcrh, Os9, Alpi,
Lrrc24, Tor2a, Creg2, Nipbl, Cd164, Rab3ip, Igfbp1, Runx1, Cux1, Ext2, Myh3, Rpl18a, Alcam, Coasy, Esr1, Pacsin2, Crb2, Pycard, Tspan1, Clasp1, Gabbr1, Mrpl16, Phyh, Irak3, Mylk4,
Snrpd3, Hey1, Il17b, Eif5b, Ext1, Flrt2, Spats2l, Lrp12, Nherf4, Arhgef12, Atxn7l3, Dcbld1, Prkca, Tmem163, Pou2f2, Hsd17b6, Tcea1, Tbl3, Slc25a34, Cops8, Mrps6, Rnase10, Adsl, Sdcbp2, Stk32a,
Tbkbp1, Bhlhe40, Pmm1, Ndufs2, Rrh, Mrpl30, Galnt10, Timeless, Vegfc, Traf5, Epha7, Hipk4, Zswim6, Vcan, Ccdc142, Sirt7, Marveld1, Ksr1, Nes, Pgs1, Sphk1, Wasf1, Baiap2, Syde2, Syngr1,
Tom1l2, Nup188, Btg1, Foxo3, Plxdc1, Lif, Cars2, Vav1, Decr2, Kctd16, Uqcrb, Pipox, Vgll4, Gadd45g, Socs2, Rhof, Gja3, Snx7, Egr2, Plekhg6, Nuak1, Laptm4a, Pex10, S1pr4, Csmd1,
Smad3, Jph2, Fibp, Csdc2, Tyw2, Sync, Lsm11, Man1c1, Igsf6, Hs3st3b1, Slc26a2, Rft1, Arrdc3, Cs, Kctd11, Ppp3r1, P4ha1, Acrbp, Col5a2, Azin1, Sod2, Stk17b, Pitpnc1, Adcy2, Cnn2,
Ier5l, Cnksr3, Btbd3, Nppc, Sgcd, Mex3b, Il3, Casq1, Sox2, Gna15, Cpne8, Loxl1, Sccpdh, Gulp1, Myo1f, Npr1, Cd200r1, Igsf8, Ntrk2, Nek9, Vsig8, Snx11, Osbpl5, Col23a1, Coxfa4l2,
Abca9, Lox, Hoxb5, Mpp2, Ypel2, Tnfaip3, Chmp7, Tle6, Vps45, Rhbdl3, Chrnd, Pola2, Naa50, Ankrd46, Myh4, Gabpb2, Slc2a4, Ip6k3, Rtel1, Rpl24, B9d1, Egfl8, Elfn2, Lrrfip1, Uchl5,
Uroc1, Fgfr1, Ydjc, Bcl6, Mtmr4, Heca, Rap2a, Efna5, Sh3rf3, Tbcc, Npr2, Cr1l, Map3k8, Slc39a13, Grin2a, Wdr18, Gpam, Prss23, Dnpep, Aipl1, Ifnar1, Nek10, Ilf3, Ermn, Cirbp,
Gsdma, Tmem92, Tpd52l1, Plxna2, Plekhb1, Igf1r, Usp47, Tbl1x, Atxn2, Neurl2, Pcbp2, Bloc1s1, Myo1h, Krtap1-5, Vps26a, Mllt1, Tmem11, Apoe, Tlcd1, Moap1, Adamtsl5, Dll3, Irf2bp2, Prrx1, B3gat2,
Alk, Junb, Ankrd44, Gclc, Arid5b, Map3k5, Rhbdd2, Hoxc5, Hoxd8, Ciz1, Plcb2, Lrrc15, Klc2, S100a3, Arvcf, Wdhd1, Agr2, Plxdc2, Nagpa, Kcnj2, Rps6ka5, Thsd7a, Hoxd12, Serinc5, Aoc2,
Fndc3b, Plagl2, Slc39a14, Fam107b, Pls3, Pomt1, Bcar3, Cebpd, Lcn12, Mthfd1l, Erc2, Mrgprg, Fn1, Bmp2, Cdh24, Dennd4b, Dhrs9, Col1a2, Cdh23, Prkrip1, Tia1, Rab3gap2, Opa1, Lgals2, Tmcc2,
Homez, Dock5, Fmc1, Brd2, Pcdh10, Zscan20, Etv6, Cul9, B4galt7, Tgfb2, Taf3, Tcta, Sertad1, Ngf, Chrm4, Lrrc26, Trib1, Myc, Tnr, Pds5a, Cabp1, Rab32, Arid1a, Ap2s1, Pip5k1c,
Zfat, Cftr, Carhsp1, Nfkbia, Ntn5, Sema3b, Itga7, Irf2, Myof, Crygc, Rbak, Ndufv3, Htra3, S100a11, Sstr4, Wbp2, Ube2f, Cdc42se2, Capn2, Ddx41, Mrps10, Enah, Clpb, Kirrel3, Wnt9a,
Dennd1b, Rasd1, Pawr, S100a6, Dazap2, Nup153, Ddit4, Gata6, Klhdc4, Sox15, Robo3, Gcg, Cog1, B3gnt9, Rhog, Dok4, Fbxo47, Wsb2, Echdc1, Tmem88, Arl4c, Ahr, Kif26a, Wnt16, Pmf1,
Scube1, Fermt3, Rasgef1c, Mink1, Mettl13, Rgs17, Wrap53, C1qtnf6, Spon2, Arhgef17, Ehbp1l1, Aplf, Aanat, Map1lc3b, Glipr2, Rap1gap, Socs3, Tcp11, Hal, Spn, Msh3, Nr2f2, Kcnk9, Fbxl6, Smc3,
Nup160, Ralbp1, Bmp1, Rftn1, Tac4, Cct4, Rtn4rl2, Gpr84, Serp2, Lemd2, Sox6, Abca2, Traf3ip2, Fcho2, Atp9a, Bivm, Fzd5, Pcdh1, Rps14, Pdzk1ip1, Mtmr3, Cotl1, Arhgdia, Cav2, Krcc1,
Nckap5, Fmod, Cdc73, Rai14, Aqp8, Gfm1, Apob, Abtb2, Hspb9, Emilin1, Sntg2, Fmnl1, Wfdc5, Apbb2, Mrpl28, Myo1b, Gspt1, Lrrtm3, Grifin, Lasp1, Prkcd, Rpl31, Mybl1, Hyal2, Nherf1,
Map3k4, Cpped1, Elavl1, Cachd1, Psmc3, Icam5, Calm1, Pcdh7, Nxph4, Traf3, Def6, Igsf9, Ddah2, Magohb, Csf3, Rgs2, Cbx6, Tmem200a, Ctdsp1, Wiz, Grin2c, Epc2, Fam13c, Fbxo11, Gabrb2,
Elf3, Nrp2, Esr2, Cd300lg, Sema3c, Arhgap30, Rab13, Ptch1, Ddx23, Teddm1a, Nt5m, Ppfia4, Plbd2, Senp3, Rxfp2, Dlk2, Speg, Lmod3, Pfkm, Plcl1, Cacybp, Vav2, Mtf1, Spred2, Bend3,
Osr2, Spry1, St3gal1, Parp3, Spry2, Ankrd2, Pin4, Mfsd6l, Sh3bp4, Chpf, Nuak2, Usp4, Gata3, Phlda1, Coq2, Dhx16, Galnt13, Cdt1, Sgms2, Taar9, Ppp1r1b, Pycr2, Dapk1, Polr1e, Rarb,
Aloxe3, Gadd45b, Nxn, Rnd3, Nudt19, Zmym2, Hoxb8, Eya4, Adamts16, Klhl11, Zdhhc19, Elovl4, Kctd12, Mrpl52, Ano6, Vta1, Timm22, Rpl28, Edn1, Ptprs, Drg1, Ndrg1, Irf7, Fhl2, Abr, Rtn2,
Col9a2, Cdk13, Tsen54, Msh4, Cdkl4, Litaf, Il27ra, Tagln2, Dse, Bcl11b, Rac3, Xkr5, Reg4, Slc48a1, Nfkb2, Memo1, Dcbld2, Asgr1, Nedd4l, Mylip, Sbk2, Lyl1, Fem1a, Armc7, Bcr,
Slc43a2, Glis2, Dll1, Erlec1, Ogfod2, Rdh10, Nol10, Mpnd, Hrg, Oxt, Mmp17, Ly6d, Btbd6, Mad2l1, Rnf181, Mbnl2, Hsd17b14, Nrip1, Gli2, Ttpal, Dusp16, Fbp2, Mtrf1l, Asap1, Alkbh7,
Pitpnm1, Zfp91, Gstt2, Slc39a3, Rbm46, Tmem126a, Rap2b, Sdad1, Col5a1, Cnot6l, Pigc, Fzd2, Tmtc2, Cd164l2, Asnsd1, Pak1ip1, Ankrd13b, Mgst3, Egr1, Cish, Tbc1d4, Ncapg, Slc25a45, Prlhr, Sh3bp2,
Chst13, Arfgef1, Xylt1, Dpysl5, Hdac10, Fmnl2, Gas1, Baz2a, Lbh, Gtf3c3, Hmgn3, Ube2l6, Dicer1, Ccnc, Pex26, Dnajc25, Ap2m1, Npdc1, Cyb561d1, Setbp1, Fgf18, Tmed4, Gipc3, Kifap3, Ntf3,
Tektl1, Ggt5, Cdkal1, Muc1, Slc44a4, Chst11, Paqr8, Tmem70, Ptpn12, Itpr1, Ddr1, Dip2c, Gpc1, Gpx8, Slit3, Thbs1, Golt1a, Dtwd1, Ifi30, Ddx19a, Ap1b1, Rere, Ankrd17, Ptpn23, Bcl2l1,
Ndufaf4, Lmo4, Inppl1, Stx3, Plekhh3, Cdh10, Nptxr, P2ry13, Sec14l1, Astl, Ier5, Smarca2, Rdh5, Slc9a8, Nts, Cnnm2, Cdkn1a, Wdr70, Mxd1, Hoxa3, Twsg1, Fam168a, Rtn4, Btnl9, Fstl3,
Coro2a, Rnf126, Dnajb4, Ccnd1, Ch25h, Mylk2, Flrt1, Tle1, Ror1, Rora, Myocd, Fst, N4bp2, Mospd3, Plec, Kcnq5, P2ry4, Rab33b, Tmem204, Arf1, Pdhb, Prdm1, Cebpa, Tspan9, Pold4, Bptf,
Cyp17a1, Ppp3ca, Tmem182, Ramp1, C1galt1, Gaa, Dnase1l3, Mst1r, Pxk, Ggt7, Gbp5, Cables1, Sh3pxd2a, Tesk2, Col1a1, Gria2, Foxi3, Tph2, Dhrs1, Slc25a35, Acin1, Slc16a11, Cited2, Arl4a, Gapdh,
Fgfrl1, Brpf1, Adamtsl4, Aox1, Madcam1, Peg3, Pigo, Il33, Ngdn, Dusp7, Ptprg, Dio2, Ppp1cb, Grk5, Dnajc27, Six1, Lrp10, S100z, Pfn3, Drc2, Exoc8, Got1, Lmnb1, Crim1, Trim31,
Reps1, Snx15, Ikzf2, Nog, Thbd, Rspo3, Afap1, Stk10, Cd47, Ccdc88c, U2af2, Hira, Actr1b, Ifna13, Fat4, Pnliprp2, Ss18l1, Fhod3, Rgs9, Zbp1, Nuf2, Apeh, Egfr, Capn1, Adar,
Neurog2, Pyroxd1, Mrps23, Eif2d, Spa17, F3, Puf60, Map3k1, Lsr, Amz2, Pappa, Cab39, Egr3, Ptprt, Prr5l, Midn, Gabbr2, Ndufa12, Akt1, Gucy1a2, Olfm1, Nr2f1, Mcoln1, Hnrnpul1, Prdm16,
Tbcd, Sesn3, Sack1c, Tnfrsf1b, Lrrn3, Ssbp2, Wdr81, Mknk2, Tulp1, Nudt1, Palm, Ubr5, Stat6, Camk2d, Gusb, Ppp1r3c, Sh3glb1, Igfbp3, Nol11, Xrcc5, Adcy4, Ssh2, Cd96, Mme, Aqp5,
Tmprss9, Arl2, Lyrm7, Pkd2l1, Slc38a6, Tpsb2, Mrpl44, Pofut4, Polq, Cct6b, Ccdc97, Atf3, Ybx2, Pign, Hbq1a, Sema3g, Fosl2, Pcbd2, Slc36a1, Aip, Bcl2l11, Cry1, Zfhx4, Ccl2, Ccdc88a,
Tex264, Mycbp2, Mapk9, Slc2a1, Fahd1, Pik3r1, Pim3, Ndst1, Eeig2, Plk4, Thap7, Vmo1, Hmg20b, Wdr83, C1qc, Adrm1, Tapbp, Thbs3, Daam1, Rce1, Tekt4, L3mbtl3, Dnajb5, Cox7a1, Arpc1b,
Amh, Gsk3b, Mbnl1, Srgap1, Ankrd39, Srcin1, Eif2b2, Psmc3ip, Ly6g5c, Pex3, Zmiz1, Rev3l, Slurp1, Cuedc1, Sco2, Rbbp5, Cyp2w1, Uck1, Trib2, Atl2, Rxfp3, Slc25a19, Ppp1r9b, Atg10, Bcl9l,
Nsg2, Nup50, Tulp3, Hoxa7, Dusp10, Dsel, Srp9, Id3, Asap2, Otos, Fpgt, Tmem14a, Cep55, Pth2r, Creb3l1, Nfatc4, Gpr4, Sort1, Gnai3, Calr, Pdxp, Rin2, Tmem109, Ski, Atxn1,
Mtrf1, Pam, Ube2k, Ceacam1, Olfml3, Slc1a4, Boc, Ptk2b, Als2, Pcdhga10, Pdgfc, Magi3, Adnp, Hic1, Btbd16, Lpar1, Dgka, Pim1, Rassf5, Ercc1, Jag1, Slc2a3, Gnrh1, Phc2, Itpa,
Slc7a6, Hemk1, Atoh8, Men1, Sumo3, Sin3a, Amn, Akap7, Lrp6, Lrrc42, Cacna1s, Ablim2, Cplx2, Gng7, Ccl1, Pld1, Csf1, Rimbp3, Arhgap18, Chrdl2, Cdk20, Frmd6, Rbpj, Snf8, Ech1,
Crls1, Fas, Baalc, Eef1e1, Ankrd40, Lyzl6, Irs1, Psmd11, Irf2bp1, Arl15, Galp, Rnf215, Enc1, Rps15, Csrnp1, Synpo, Accsl, Bhlhe23, Gpnmb, Timp3, Btg2, Cnnm4, Plxna1, Nmur1, Man2a1,
Nr1d1, Zbtb39, Col14a1, Robo2, Cox17, Jund, P2rx1, Scpppq1, Pprc1, Ltb, Sost, Gtf3c5, Agfg1, Ramp2, Tlr2, Tjp3, Has2, Rnh1, Fntb, Cacna1i, Ints7, Ndufv1, Rab1b, Ndufs4, Nfkbil1,
Acss2, Ffar1, Psip1, Rgs16, Trim40, Spryd4, Med20, Pcdhgc3, Atp2b1, Nfkbiz, Fig4, Snrpe, Gja1, Wnt1, Dhx58, Lamc1, Dcxr, Eef2k, Dusp6, Fbxo43, Antxr1, Avpr1a, Myo1e, Tgif1, Fut8,
Lgr6, Tnpo1, Phf12, Gemin8, Sox4, Pik3c2b, Dact1, Ccdc28a, Mrpl32, Iscu, Tshr, Rps17, Ccdc121, Appl2, Foxl1, Psmc6, Htr2a, Kcnf1, Mrpl9, Msra, Rrp12, Cdc42ep4, Nt5c, Arfgap1, Slc2a13,
Colec12, Adra1b, Nell2, Suox, Fjx1, Mecom, Ppm1d, Hpx, Gpr3, Klf4, Hivep2, Hes1, Klhl22, Ppy, Ptprk, Rph3al, Kctd18, Fam171a1, Gpr153, Tspyl1, Gna14, Nhlrc1, Lhx9, Itga1, Adm,
Jun, Vac14, Plekhm3, Tbc1d1, Ppm1j, Marcks, Fes, Gopc, Klf16, Egln3, Mtnr1a, Ppt2, Slc35e4, Dlc1, Cpa1, Atf5, Mrm1, Khk, Irx3, Nsun7, Nhs, Smg7, Snrk, Wrnip1, Tmpo,
Pcdh12, Abra, Aig1, Chrm5, Sipa1l1, Prkce, Tssk6, Dlx3, Commd3, Pts, Hexim1, Adamts8, Epm2a, Spred1, Cebpb, Tnni2, Phospho1, Wwc1, Gpd1, Alox12, Kazald1, Galnt1, Plagl1, Slc1a3, Capzb,
Klf10, Map4k4, Ngfr, F2r, Col3a1, Rag1, Inhbb, Grm2, Kcnh1, Lgr5, Rnf169, Adrb2, Mrpl38, Nek4, Zbtb7b, Gtf3c6, Nr1i2, Tnnt3, Zbtb34, Sik1, Nol12, Gtse1, Steap1, Smtnl2, Dync2li1,
Fkbpl, Lsm2, Cdk17, Hivep1, Ctnnbip1, Ttc39b, Llgl1, Rnasel, Bicc1, Adamts6, Fstl1, Rabif, Sh2d4b, Pik3r5, Naglu, Ddo, Ssna1, Ccdc42, Rpp30, Klf5, Sparc, Scpep1, Asb4, C2cd4d, Atp6v0e2,
Pcnt, Ccdc91, Tnrc6b, Bmp6, Haus2, Dynll1, Stx16, Ppox, Gpc6, Zhx2, Slc39a10, Nfil3, Traf7, Lactb2, Fermt2, Lipg, Mafa, Il6, Notum, Ifitm2, Twist1, Vim, Ptprm, Hexa, Rfesd,
Arrdc2, Smug1, Atg16l1, Polm, Cdk19, Dhx33, Adamts14, Ctsg, Tram1, Ctdsp2, Gse1, Cnfn, Man2c1, Trpv2, Cabp2, Fam151b, Mmaa, Hoxa10, Sema6a, Tcf19, Socs1, Ptrh1, Npc1, Flcn, Rrp1,
Crebl2, Cyp26b1, Bahcc1, Rbm45, Zc3h12c, Anxa8, Hs6st1, Trps1, Ass1, Fgfbp3, Hspa1b, Rhoc, Mipep, Ccr10, Cdc6, Mfn2, Ergic2, Lpcat4, Acbd4, Lyst, Klf7, Phospho2, Fzd7, Matn4, Sigmar1,
Mvd, Vstm2b, Birc5, Mrpl53, Atp1b1, Hnrnph1, Letmd1, Itih1, Cdk5rap3, Tagap, Foxa2, Hoxc8, Atl1, Myh9, Tomm40l, Cndp2, Efcab9, Sdhb, Tnfrsf14, Fam120a, Tmeff2, Bbs10, Fanca, Ccl7, Dnajb2,
Dsc1, Zp3, Unc5b, Dync1h1, Rps13, Pdcd2, Zbtb48, Penk, Apba1, Bicd2, Fars2, Lrch4, Rmnd5b, Bcl6b, Rfx4, Nfatc1, Sdc3, Tbx15, Vps25, Amhr2, Nptn, Caskin2, Dab2, Anapc16, Inpp5k,
Dusp12, Atp6v1g1, Phlpp1, Gdf15, Gadd45gip1, Pdlim7

Gene list: SMC1 22415368 ChIP-Seq MEFs Mouse
Study: PMID:22415368
